Gene list: mRNA destabilization (GO:0061157)
Species: Caenorhabditis elegans
Database: WormEnrichr library GO Biological Process AutoRIF Predicted zscore
Set type: genes predicted for the term from their co-expression with genes already linked to it

Genes (200):
snrp-200, cdh-4, dgk-4, spat-3, trr-1, lrk-1, tag-151, unc-44, nlr-1, Y75B8A.6, syg-1, scd-1, pezo-1, zoo-1, plx-2, let-526, dys-1, tcer-1, spc-1, vps-15, daf-3, rpi-2, hgap-2, prp-8, unc-70,
C36B1.9, cdh-1, ubr-4, pqn-87, T24B8.7, magu-1, sec-16A.2, shn-1, gck-4, Y79H2A.3, F39C12.1, F46H5.4, gpb-1, plx-1, soap-1, tub-2, epi-1, dlg-1, mep-1, unc-53, cam-1, tam-1, denn-4, Y71H2B.8, lst-6,
nhr-119, xrn-1, him-1, C06B8.7, unc-51, cfi-1, AC8.10, trpp-9, npp-21, slo-1, ceh-44, pqn-41, uso-1, pld-1, unc-40, rig-4, sfa-1, C24A8.6, K10C3.4, apa-2, unc-73, syg-2, toe-1, cls-3, rbc-2,
hecd-1, hlb-1, mel-28, zfh-2, larp-1, lam-2, magi-1, col-99, jac-1, pis-1, zyg-9, bltp-2, afd-1, snx-13, set-26, crb-1, atm-1, ldb-1, B0353.1, F09E5.10, coh-1, par-1, smc-4, vps-11, snf-6,
clec-78, ama-1, ssl-1, attf-3, Y71G12B.13, pqn-80, sel-2, smg-1, ddr-2, sea-2, F25G6.1, aat-3, Y75B8A.13, nrps-1, gogo-1, dpy-22, Y75B8A.19, mab-20, sma-9, fln-2, gei-8, cpsf-1, dpy-21, npp-6, cbp-1,
ebax-1, fhip-1, F54B3.1, ptp-3, let-765, chd-7, scc-2, cip-2A, tra-2, ecps-1, vps-50, hda-4, atl-1, rbc-1, vab-10, pqn-65, rga-9, vab-15, gei-4, F46F11.1, top-2, emb-5, wnk-1, fmil-1, dip-2,
cst-2, myrf-2, sam-10, set-16, unc-33, B0511.12, taf-1, lin-13, src-1, spt-5, AC8.3, Y39G10AR.11, chd-3, let-363, rin-1, sma-1, H05C05.1, unc-34, vab-1, pole-1, ajm-1, nhl-2, tln-1, lin-17, pqn-15,
zag-1, zfp-1, tftc-1, mig-38, ten-1, F54C8.6, sup-26, R09E10.5, sdc-3, egl-10, mrck-1, sax-7, egl-27, rgr-1, cmtr-1, apc-17, dgn-1, K09F5.6, Y50D7A.8, wdfy-3, lin-59, ppm-1.D, let-711, unc-116, hpo-11
